convergent
Homo sapiens, Harmonizome dataset GeneRIF Biological Term Annotations

Set type: biological term
Association: gene-biological term associations from literature-supported statements describing functions of genes
Measurement: association by literature curation

Genes (41):
ACE2 APOE ATF3 ATF4 BDNF CNTNAP2 CTNNB1 DDX3X DISC1 EGR1 GRIK2 HGF HSPB1 HTR2C ITGAV ITGB6 MAPK14 MAPT NFKB1 NOD2 NOTCH1 NPAS2 NRG1 NTS OLIG2
PFKM PGAM5 PRKCA PRKCE PRKD1 PRKD2 PTEN PTPRA SF3B1 SNCA TEAD4 TLR4 TNC TRAF6 TRB WWTR1
